Transcription factor: NPAS1 (neuronal PAS domain protein 1)
Species: Homo sapiens
Database: ChEA3 tissue library, endocrine glands
Content: genes co-expressed with the factor in samples of this tissue

Co-expressed genes (300):
GCK, AURKC, ALDH3A1, SPATA9, WDR38, HS3ST6, RP5-874C20.8, YBX3, TNNT1, CTD-2026G22.1, RP11-296A16.1, RP3-369A17.6, MMP27, CTC-260E6.2, DBX2, ASIP, SH2D4B, THPO, MYL2, CYP3A7-CYP3A51P, CATSPER3, TNNT3, SLN, TSKS, RP11-443P15.2,
RP11-169K16.8, TRDN, TTLL10, PROC, SBK3, RASL10A, LARP4P, SLC5A11, STYK1, MAP7D1, ZFP91-CNTF, TNNI2, C1orf87, XPNPEP2, PMF1-BGLAP, AMPD1, CES1P1, TMEM151A, OPN4, RIBC1, ASGR2, SPMIP6, FLNC, ART5, CANX,
CFAP61, RPS16, ARPC4-TTLL3, CRHR2, CTD-2027I19.2, DHRS7C, RGS7, TAC1, AC002310.11, NT5C3AP1, GLI1, LOC102724594, TULP2, AIMP1, ZNF622, THRAP3P1, TMEM59, C9orf43, IL18RAP, P2RX6, JAKMIP1, ACTN2, ATP6V0C, ODAM, SMTNL1,
VIP, RASGEF1C, KCNE2, MAGOH, MYH15, TNNI1, PPP1R3F, ANGPTL8, CRYZ, NRG3, RP11-578F21.6, UNC45B, EIF1, HNRNPDL, BAG3, RAP1A, SPEF1, APOBEC3H, AC002985.3, THSD7B, SEL1L2, MTMR14, LRRC23, ANKDD1B, GOLGA8K,
IL15RA, CACNG6, CCDC47, SECTM1, ZHX1-C8orf76, SELENOV, ASB14, PARD6A, MAT2B, HSPA4, RP1-130H16.18, FUBP3, GLRA4, SLC6A12, SH2D2A, CUTC, CAVIN4, NCAPH2, TRIM63, KRABD1, SERPINF2, ZKSCAN8P1, PPP1R36, RBM34, PEX14,
MYF6, PES1, VIT, PRAP1, BEND5, LARP7, SLC26A9, MYOZ1, IRX6, RP11-548K23.11, CCDC61, EBF3, KEAP1, GAL3ST1, HYI, KLHDC9, SPINK5, ERC2, SLC4A1AP, KCNH8, TAS2R14, GOLGA8VP, WEE2, RBM11, ABLIM2,
CSDE1, CTNNAL1, RAD23A, ZNF30, EGF, KRI1, PRRG2, ALKBH2, AC008074.1, STX19, DNAJA2, C10orf90, RAD21L1, NRAP, RPL28, GABRA5, BMX, RRP36, BFSP1, ZMAT2, RTN2, DCAF6, DNAI1, TTC13, UPF2,
MIOS, ELAVL4, MBD2, DYNC1I1, ENO3, DTX2P1, LEP, DDX23, CNTN3, PCDH19, ING4, KATNB1, KCNQ4, GSTP1, ZNF572, BBOX1, CASTOR1, GORASP2, NSMCE1, ARPP21, REM1, TBX22, VTI1BP1, KLRG2, MSANTD3-TMEFF1,
JAKMIP3, COP1, SHD, FIP1L1, TP53, SELENOS, CASC3, PKIG, RP11-343C2.11, AMD1P3, ZNF653, CBLC, USH1C, NSMCE4A, CES1, FHL3, GSTM1, GLIS1, SLC2A9, TRA2A, INMT-MINDY4, ILKAP, ZFP2, PRMT1, PCGF1,
GDF10, SLC26A5, XIRP2, VPS37D, TMEM87A, RBAK-RBAKDN, THRAP3, WASHC3, EFNA3, TOR1AIP1, SGTA, PHOSPHO2, RAPGEFL1, CTNNBL1, CLEC5A, CTD-2583A14.10, DSCAML1, USP39, FHL1, DRC10, RNF167, MYRIP, ALG1L1P, MBIP, UBE2M,
PCYT2, PDE9A, CHRND, RSPH1, P2RX5, GLOD5, ZDHHC1, PTPRA, TMEM176B, SPA17, HEXIM2, MMP17, MAPKAPK3, MAST2, TRPM5, HNRNPUL2-BSCL2, CASQ1, KIAA1755, CCDC192, RHOA, SF3B2, MORN1, DDRGK1, CCDC9, WBP2,
PSME1, GTF3C6, DDX24, DNAAF19, FSAF1, OPTN, TREH, ZBTB49, PTPMT1, MYO3A, LGI4, HAAO, DHDDS, CAP2, IFT54, TMED1, CMTR1, TECTA, RNF112, GLS2, RP11-793H13.10, SLC6A13, FBXL5, LRRFIP2, COX7A1
